hcl
Homo sapiens, Harmonizome dataset GeneRIF Biological Term Annotations

Set type: biological term
Association: gene-biological term associations from literature-supported statements describing functions of genes
Measurement: association by literature curation

Genes (9):
- SLC12A7 (solute carrier family 12 member 7)
- ENC1 (ectodermal-neural cortex 1)
- PRAME (PRAME nuclear receptor transcriptional regulator)
- KCNH2 (potassium voltage-gated channel subfamily H member 2)
- ANXA1 (annexin A1)
- PTPRC (protein tyrosine phosphatase receptor type C)
- PTH (parathyroid hormone)
- IL2RA (interleukin 2 receptor subunit alpha)
- BRAF (B-Raf proto-oncogene, serine/threonine kinase)
